Relations of Homo sapiens TPM2 in curated interaction databases, through Pathway Commons

TPM2 interacts with ABI2 (IntAct/BioGRID) [PMID 32296183]; ABTB2 (BioGRID) [PMID 33961781]; ACTA1 (BioGRID) [PMID 17194691]; ACTB (IntAct/BioGRID/HPRD) [PMID 9108196, 26496610]; ACTN1 (BioGRID) [PMID 26344197]; ACTN2 (BioGRID) [PMID 26344197]; ACTN4 (BioGRID) [PMID 26344197]; ADD1 (IntAct/BioGRID) [PMID 26496610]; AGBL2 (IntAct/BioGRID) [PMID 28514442]; AGRN (BioGRID) [PMID 29872149]; AHCYL1 (BioGRID) [PMID 22939629]; AKAP9 (IntAct/BioGRID) [PMID 28514442]; AKT1 (IntAct/BioGRID) [PMID 20856200]; AKT2 (IntAct/BioGRID) [PMID 28514442]; ANLN (IntAct/BioGRID) [PMID 26496610, 31586073]; ARPC1B (BioGRID) [PMID 36380368]; ASPDH (IntAct/BioGRID) [PMID 26186194, 28514442]; ATAD1 (IntAct/BioGRID) [PMID 28514442]; ATP5PB (BioGRID) [PMID 26344197]; AURKB (BioGRID) [PMID 31586073]; BCAP31 (BioGRID) [PMID 26344197]; BMI1 (IntAct/BioGRID) [PMID 34316702]; C1orf43 (IntAct/BioGRID) [PMID 28514442]; CALR (IntAct/BioGRID) [PMID 30021884]; CAPZA2 (IntAct/BioGRID) [PMID 26496610].
TPM2 interacts with CAPZB (BioGRID) [PMID 26344197]; CCAR1 (BioGRID) [PMID 26344197]; CCDC51 (IntAct/BioGRID) [PMID 28514442]; CDK2 (IntAct/BioGRID) [PMID 26496610]; CDK5R1 (IntAct/BioGRID) [PMID 26186194, 28514442]; CDK9 (BioGRID) [PMID 26209609]; CFAP184 (BioGRID) [PMID 33961781]; CFAP300 (IntAct/BioGRID) [PMID 26186194, 28514442]; CFAP97D1 (IntAct/BioGRID) [PMID 28514442]; CFHR3 (IntAct/BioGRID) [PMID 28514442]; CFTR (IntAct/BioGRID) [PMID 26618866, 29924966]; CIART (IntAct/BioGRID) [PMID 26186194, 28514442]; CKMT1A (BioGRID) [PMID 26344197]; CKMT1B (BioGRID) [PMID 26344197]; CORO1B (BioGRID) [PMID 22939629]; COX4I1 (BioGRID) [PMID 26344197]; CPSF7 (BioGRID) [PMID 22939629]; DDB1 (BioGRID) [PMID 22939629]; DDX24 (BioGRID) [PMID 35864588]; DDX3X (BioGRID) [PMID 22939629]; DDX46 (BioGRID) [PMID 22939629]; DISC1 (IntAct/BioGRID) [PMID 29961565]; DSTN (BioGRID) [PMID 22939629]; DYNC1H1 (BioGRID) [PMID 22939629]; DYRK1A (BioGRID) [PMID 30979931].
TPM2 interacts with DYRK3 (IntAct/BioGRID) [PMID 32707033]; EBNA1BP2 (IntAct/BioGRID) [PMID 26186194, 28514442, 33961781]; ECT2 (BioGRID) [PMID 31586073]; EMG1 (HPRD) [PMID 10359609]; ENTREP3 (BioGRID) [PMID 26186194]; EPB41 (IntAct) [PMID 17353931]; FAM9C (BioGRID) [PMID 33961781]; FARS2 (IntAct/BioGRID) [PMID 32296183]; FBXW7 (BioGRID) [PMID 33658012]; FLNA (IntAct/BioGRID) [PMID 26496610]; G3BP1 (BioGRID) [PMID 26777405]; GEM (IntAct/BioGRID) [PMID 30833792]; GOLGA7 (BioGRID) [PMID 33961781]; GRB2 (IntAct) [PMID 12577067]; GRK2 (HPRD) [PMID 16094730]; H1-6 (IntAct/BioGRID) [PMID 28514442]; HAS3 (IntAct/BioGRID) [PMID 28514442]; HDAC6 (BioGRID) [PMID 35676659]; HECTD1 (BioGRID) [PMID 22863883]; HMGB1 (BioGRID) [PMID 35831314]; HSPA1A (BioGRID) [PMID 32687490]; HSPA1B (BioGRID) [PMID 32687490]; HSPA7 (BioGRID) [PMID 32687490]; HSPB8 (IntAct/BioGRID) [PMID 32707033]; INSIG1 (BioGRID) [PMID 32322062].
TPM2 interacts with IQGAP1 (IntAct/BioGRID) [PMID 26496610]; ISG15 (BioGRID) [PMID 33024031]; JUN (HPRD) [PMID 1631061]; KANSL1 (IntAct/BioGRID) [PMID 28514442]; KIF14 (BioGRID) [PMID 31586073]; KIF20A (BioGRID) [PMID 31586073]; LGALS9C (IntAct/BioGRID) [PMID 28514442]; LRRK2 (BioGRID) [PMID 20876399]; MAGEA10 (IntAct/BioGRID) [PMID 26186194, 28514442]; MAPK3 (IntAct/BioGRID) [PMID 26496610]; MAPT (IntAct) [PMID 35063084]; MAST2 (IntAct/BioGRID) [PMID 23414517]; MCC (IntAct) [PMID 17353931]; MECOM (BioGRID) [PMID 33961781]; MESD (IntAct/BioGRID) [PMID 32296183]; MRFAP1 (IntAct/BioGRID) [PMID 32296183]; MYC (BIND/BioGRID) [PMID 12808131, 35013218]; MYCN (BioGRID) [PMID 35013218]; MYH3 (BioGRID) [PMID 26344197]; MYH6 (BioGRID) [PMID 26344197]; MYH7 (BioGRID) [PMID 26344197]; MYH9 (IntAct/BioGRID) [PMID 26496610]; MYL6 (BioGRID) [PMID 26344197]; MYO18A (IntAct/BioGRID) [PMID 26496610]; MYO19 (IntAct/BioGRID) [PMID 26496610].
TPM2 interacts with MYO5C (IntAct/BioGRID) [PMID 26496610]; NDUFB10 (BioGRID) [PMID 26344197]; NEB (BioGRID) [PMID 25110572]; NINL (IntAct/BioGRID) [PMID 28514442]; NONO (BioGRID) [PMID 22939629]; PAFAH1B2 (IntAct) [PMID 20360068]; PCGF2 (IntAct/BioGRID) [PMID 28514442]; PDLIM5 (IntAct/BioGRID) [PMID 28514442]; PDLIM7 (IntAct/BioGRID) [PMID 10359609, 26496610]; PIK3CG (BIND/HPRD) [PMID 16094730]; PIM3 (IntAct/BioGRID) [PMID 32707033]; PKIG (IntAct/BioGRID) [PMID 28514442]; PLEKHA4 (BioGRID) [PMID 31091453]; POC1B (IntAct/BioGRID) [PMID 28514442]; POF1B (IntAct/BioGRID) [PMID 28514442]; POTEB3 (IntAct/BioGRID) [PMID 28514442]; PPP1CB (IntAct/BioGRID) [PMID 26496610]; PRKAG2 (IntAct/BioGRID) [PMID 32707033]; PSMB6 (BioGRID) [PMID 35831314]; PSMB9 (IntAct/BioGRID) [PMID 30833792]; PSMD5 (BioGRID) [PMID 26344197]; RAF1 (BioGRID) [PMID 36244648]; RBPJ (IntAct/BioGRID) [PMID 25609649]; RC3H1 (BioGRID) [PMID 26170170]; RHOBTB2 (IntAct/BioGRID) [PMID 28514442].
TPM2 interacts with RIGI (BioGRID) [PMID 32513696]; RNF213 (IntAct/BioGRID) [PMID 30833792]; RPA1 (BioGRID) [PMID 24332808]; RPA2 (BioGRID) [PMID 24332808]; RPA3 (BioGRID) [PMID 24332808]; RPN2 (BioGRID) [PMID 36168628]; RRAD (BioGRID/HPRD) [PMID 8557685]; RRM2B (IntAct/BioGRID) [PMID 28514442]; RSPH6A (BioGRID) [PMID 33961781]; S100A2 (HPRD) [PMID 9092943]; S100A4 (HPRD) [PMID 8120097]; SCARB2 (IntAct/BioGRID) [PMID 30833792]; SCG3 (IntAct/BioGRID) [PMID 28514442]; SEMA6D (IntAct/BioGRID) [PMID 28514442]; SEPTIN2 (IntAct/BioGRID) [PMID 28514442]; SF3B2 (BioGRID) [PMID 22939629]; SIK2 (BioGRID) [PMID 33947818]; SINHCAF (IntAct/BioGRID) [PMID 28514442]; SIRT2 (BioGRID) [PMID 35066290]; SKIL (IntAct/BioGRID) [PMID 15231748]; SLC25A48 (IntAct/BioGRID) [PMID 28514442, 33961781]; SLC47A1 (IntAct/BioGRID) [PMID 28514442]; SLC4A1AP (BioGRID) [PMID 26344197]; SNAPIN (IntAct/BioGRID) [PMID 23414517, 32296183]; SOD1 (IntAct) [PMID 32814053].
TPM2 interacts with SP1 (BioGRID) [PMID 22266860]; SQSTM1 (BioGRID) [PMID 33545068]; SRXN1 (BioGRID) [PMID 22939629]; SSB (BioGRID) [PMID 26344197]; STAM (BioGRID) [PMID 22939629]; STK17B (IntAct/BioGRID) [PMID 28514442]; STMN1 (BioGRID) [PMID 22939629, 26344197]; STOX1 (IntAct/BioGRID) [PMID 28514442]; SUB1 (BioGRID) [PMID 26344197]; SULT1A1 (BioGRID) [PMID 22939629]; SYCE1 (BioGRID) [PMID 33961781]; SYNPO (IntAct/BioGRID) [PMID 26496610]; TAF15 (BioGRID) [PMID 22939629]; TAF6 (BioGRID) [PMID 35831314]; TET2 (BioGRID) [PMID 29735542]; TEX56P (BioGRID) [PMID 33961781]; TFCP2 (BioGRID) [PMID 31501420]; TFPT (IntAct/BioGRID) [PMID 32296183]; TIMM44 (IntAct/BioGRID) [PMID 28514442]; TMEM205 (IntAct/BioGRID) [PMID 28514442]; TMPO (BioGRID) [PMID 28902428]; TNF (BioGRID) [PMID 27545878]; TNNI1 (BioGRID) [PMID 26344197]; TPM1 (IntAct/BioGRID/HPRD) [PMID 3857586, 7568216, 22939629, 26186194, 28514442, 30021884 and 2 more]; TPM3 (BioGRID) [PMID 22939629, 33961781].
TPM2 interacts with TPM4 (BioGRID) [PMID 22939629, 33961781]; TRIM25 (BioGRID) [PMID 29117863]; TRIM37 (BioGRID) [PMID 33194618]; ULK1 (IntAct/BioGRID) [PMID 32707033]; UQCRC2 (BioGRID) [PMID 26344197]; VCP (BioGRID) [PMID 35562734]; VIRMA (BioGRID) [PMID 29507755]; VMP1 (IntAct/BioGRID) [PMID 30833792]; WAC (IntAct/BioGRID) [PMID 28514442]; YAP1 (BioGRID) [PMID 31501420]; YIPF1 (IntAct/BioGRID) [PMID 28514442]; ZNF22 (IntAct/BioGRID) [PMID 28514442]; ZNF229 (IntAct/BioGRID) [PMID 32296183]; ZNF250 (IntAct/BioGRID) [PMID 26186194, 28514442]; ZNF620 (IntAct/BioGRID) [PMID 32296183]; ZNF704 (IntAct/BioGRID) [PMID 28514442]; ZNF785 (IntAct/BioGRID) [PMID 32296183]; ZRANB1 (BioGRID) [PMID 35944360].